Organism: Homo sapiens
Source: Harmonizome dataset GeneRIF Biological Term Annotations
Set type: biological term
Association: gene-biological term associations from literature-supported statements describing functions of genes
Measurement: association by literature curation

Genes (7):
ABCC1, DYSF, OPA1, POLD2, FKRP, DEFB4A, KLF7

Gene set: calf
